Organism: Rattus norvegicus
Source: Alliance of Genome Resources disease annotations
Evidence codes: IEA electronic annotation

Associated genes (1):
- Efnb1 (ephrin B1): implicated via orthology, IEA based on EFNB1 (Hsa), Efnb1 (Mmu)

Disease: craniofrontonasal syndrome
A syndrome that has material basis in mutation in the EFNB1 gene on chromosome Xq13 and is characterized in hemizygous males by hypertelorism and with greater severity in females by frontonasal dysplasia, craniofacial asymmetry, craniosynostosis, bifid nasal tip, grooved nails, wiry hair, and abnormalities of the thoracic skeleton.
Identifier: DOID:14737
Synonyms: CFND; CFNS; craniofrontonasal dysostosis; craniofrontonasal dysplasia; EFNB1-related condition
Parent terms: is a X-linked dominant disease; is a syndrome; is a Craniofacial Abnormalities
